Organism: Danio rerio
Source: Gene Ontology annotations
Aspect: biological process
Evidence codes: ISS sequence or structural similarity

Genes annotated directly (2):
- lnpka (lunapark, ER junction formation factor a): involved in, ISS
- lnpkb (lunapark, ER junction formation factor b): involved in, ISS

GO term: positive regulation of endoplasmic reticulum tubular network organization
Any process that activates or increases the frequency, rate or extent of endoplasmic reticulum tubular network organization.
Identifier: GO:1903373
Synonyms: positive regulation of endoplasmic reticulum tubular network organisation; positive regulation of ER tubular network organisation; positive regulation of ER tubular network organization; up regulation of endoplasmic reticulum tubular network organisation; up regulation of endoplasmic reticulum tubular network organization; up regulation of ER tubular network organisation
Parent terms: is a positive regulation of organelle organization; is a regulation of endoplasmic reticulum tubular network organization
Regulates: positively regulates endoplasmic reticulum tubular network organization
